Organism: Homo sapiens
Source: Enrichr library PFOCR Pathways 2023
Set type: genes read from a pathway figure of a published paper
Resource: https://pfocr.wikipathways.org/

Genes (9):
- CGAS (cyclic GMP-AMP synthase)
- IRF2 (interferon regulatory factor 2)
- IRF3 (interferon regulatory factor 3)
- IRF7 (interferon regulatory factor 7)
- MYD88 (MYD88 innate immune signal transduction adaptor)
- TLR2 (toll like receptor 2)
- TLR7 (toll like receptor 7)
- TRAF3 (TNF receptor associated factor 3)
- TRAF6 (TNF receptor associated factor 6)

Set: PMC7916951 F1
Study: PMC7916951
